Organism: Gallus gallus
Source: Gene Ontology annotations
Aspect: biological process
Evidence codes: IBA biological aspect of ancestor; IEA electronic annotation; ISS sequence or structural similarity

Genes annotated directly (4):
- KRT14 (keratin 14): involved in, IBA
- KRT17 (keratin 17): involved in, IBA
- MED1 (mediator complex subunit 1): involved in, ISS; IEA
- TGM3 (transglutaminase 3): involved in, IBA; IEA

Genes annotated directly: involved in, IEA (15):
ACER1, ADAM9, ANXA1, ASAH1, BCR, CCDC160, CERS3, CSTA, DSP, EPHA2, GRHL2, NFKBIZ, SCEL, ST14, UGCG

Further genes annotated to more specific terms (17):
- KRT7 (keratin 7)
- LOC107055419 (keratin, type II cytoskeletal 7-like)
- KRT3 (keratin 3)
- A0A8V0ZYG9
- KRT75L4 (keratin, type II cytoskeletal 75-like 4)
- KDF1
- KRT6A (keratin 6A)
- IFT22 (intraflagellar transport 22)
- LOC768978 (keratin, type II cytoskeletal 73-like)
- KRT75 (keratin 75)
- KRT5 (keratin 5)
- KRT75L2 (KRT75L1 keratin, type II cytoskeletal 75-like 2)
- LOC431300 (keratin, type II cytoskeletal 79-like)
- KRT75L1 (keratin, type II cytoskeletal 75-like 1)
- LOC112529929 (keratin, type II cytoskeletal 4-like)
- IFT27 (intraflagellar transport 27)
- KRT80 (keratin 80)

GO term: keratinocyte differentiation
The process in which a relatively unspecialized cell acquires specialized features of a keratinocyte.
Identifier: GO:0030216
Synonyms: keratinocyte cell differentiation
Parent terms: is a epidermal cell differentiation; part of skin development
Child terms with annotated genes: keratinocyte development (3); keratinization (15)
